# Brittle cornea syndrome

Organism: Homo sapiens
Source: Enrichr library Rare Diseases GeneRIF ARCHS4 Predictions
Set type: genes associated with a disease
Resource: https://www.ncbi.nlm.nih.gov/gene/about-generif

Genes (200):
GAS6, TSPAN4, MFGE8, GPC1, EHD2, LTBP2, RAB11FIP5, SH3RF3, PLOD3, CDC42EP1, MYH9, CAVIN1, COL5A2, P4HA2, LAMB2, SORBS3, FKBP9, TIMP2, LAMA4, BCAR1, B3GNT9, TGFB1I1, MYOF, EMILIN1, SERPINH1,
CD248, MMP14, EVC, LGALS1, COL3A1, SPARC, ADAMTS7, CHPF2, SSC5D, MRC2, DAPK3, ARSJ, CCDC80, HTRA1, WDR1, FOXC2, ADGRA2, DDR2, TRAM2, PXDN, BGN, ACTN1, ALDH1L2, AEBP1, ADAMTSL1,
FKBP10, CYTH3, FBLIM1, CHPF, CALU, COL4A4, PCOLCE, TMEM119, IGFBP6, MYLK, EFEMP2, P3H1, FBLN5, ZNF469, PCDHGA12, MYL9, CALD1, GALNT10, COL6A2, ADAMTS12, SYDE1, GREM1, COL6A3, LOX, MXRA5,
KANK2, LTBP3, RECK, CNOT12, CLIC4, PODN, NID1, CEMIP, TPM2, SELENON, CSPG4, MARVELD1, PRRX2, CRIM1, SMTN, NTN4, FSTL1, NID2, SH3PXD2A, PTK7, RRBP1, PLOD1, TGFBI, SDF4, MXRA8,
CD81, CYB5R3, P3H3, SEC61A1, AFAP1, SRPX2, ELN, VASN, COL6A1, TWIST2, WNT5B, COL1A1, COL4A2, CTHRC1, FBLN2, COPZ2, FAM20C, CCN2, JCAD, CD151, MMP2, IGFBP7, ITGBL1, NIBAN2, KERA,
COL1A2, MYO1C, MGARP, SEC24D, ITGB5, COL12A1, SRPX, LAMC1, EVA1B, KIRREL1, EXT1, GPX8, LTBP1, SH3BP4, LAMB1, HDLBP, PDLIM7, ADAM33, ITGB1, PARVA, NFATC4, NDST1, CCN1, PRRX1, ADAMTS2,
FLNA, LOXL1, ABL1, STC2, IGFBP4, GALNT2, MEGF6, FN1, BMP1, SLC12A4, PAMR1, PDGFRB, LMNA, TUBB6, ITGA11, FRMD6, CREB3L1, MICAL2, CKAP4, TAGLN, HEG1, PCDHGB5, SHC1, RCN3, TPM4,
COL16A1, CDH11, DKK3, BDNF, RHBDF1, VEGFC, LOXL2, COL8A1, PXDC1, FBN1, THBS1, PLXNB2, MXRA7, CLMP, LRP1, SCARF2, FZD2, OSMR, MRGPRF, ARHGEF17, THBS2, POFUT2, GLIS1, RRAS, COL5A1
